Organism: Homo sapiens
Source: ChEA3 tissue library, lung
Content: genes co-expressed with the factor in samples of this tissue

Co-expressed genes (300):
MRGBP, UCK2, CCT5, TPD52L2, NDC1, PPP1R14B, ATAD3A, TARS1, MCM2, AHCY, ZMYND19, TRAF7, CSE1L, SLC25A10, CDCA5, LMNB2, KIF2C, LRRC42, ZBTB12, CDK1, SSRP1, ZWINT, RAC3, CDC25A, IRAK1,
PSMD2, U2AF2, FH, TTLL12, SENP3, LRRC20, KDM1A, IMPDH2, SHMT2, OLA1, TCF3, KIF20A, HDGF, ZNF768, GPRIN1, SCRN1, PRC1, SLC35F2, MYBL2, ZNF787, SPINDOC, YTHDF1, LSM14B, PLCB3, NCAPG,
NAT14, DSCC1, CCT3, IPO5, TRIM28, YBX1, PPM1G, PES1, RP11-381E24.1, ENTR1, HTATSF1, RPLP0, FEN1, NT5DC2, RECQL4, XPO5, TEDC2, DNAAF5, ASF1B, CCNA2, EIF4H, TPX2, TUBB, EIF3D, MEN1,
EIF3B, BOD1, SLC2A4RG, RRP1B, NACC1, TRAP1, NONO, MTA2, RFC4, RACGAP1, UBFD1, GMEB2, MCM4, TFAM, FIGNL1, PRPF19, KIF4A, NCAPD2, CENPH, BCAR3, PPIL1, HPDL, VARS1, EEF1G, CHAF1A,
MRPL37, ALYREF, MCM7, RPUSD1, BUB1B, HNRNPL, DHX33, EPRS1, TFDP1, PLK4, YKT6, SNX8, NELFB, SAMD1, NKRF, SAE1, POC1A, CKAP5, CCNB2, QSOX2, POLD1, POFUT1, RP11-73M18.2, CCT7, FSCN1,
RABL6, RRP36, RRM1, PHGDH, FOXM1, TTK, RP13-685P2.7, ATIC, FBXL19, TNNT1, TOPBP1, ZNF512B, WDHD1, LRRC59, NCAPH, VANGL1, SERBP1, SMIM13, NSUN2, SLC25A22, PLK1, SCRIB, TMEM201, KPNB1, JPT2,
SOX12, LLGL1, MGAT4B, DVL1, CARM1, PIK3R2, PRELID3B, CENPB, ZNF488, CDC20, TRMT61A, CBX1, LMNB1, PCNA, RCC1L, RPS10, IFRD2, AP1S1, KIF15, ABCF2, ZNF784, HMMR, NPM1, SMARCD1, POLD2,
DTL, ARPC1A, NIPSNAP1, TSSK5P, NLE1, TRIP13, CDC45, IARS1, CCT8, FANCI, CCHCR1, CCT4, RANGAP1, PDF, RPS6KA4, IARS2, CDC25C, DEPDC1, SLC5A6, NCAPG2, DHRS11, ZNF598, CEP55, BOP1, CKAP2L,
AHSA1, ANLN, SRPK1, PHKA1, ZNF48, MAZ, SAPCD2, SPAG5, DEK, EIF4G1, STIP1, NUP205, TSEN34, NCAPD3, KLF16, GFM2, TOMM70, RUMY2, SART1, DHFR, OCRL, GANAB, E2F1, TCF19, BYSL,
SMG8, SMARCB1, EXO1, LETM1, TAF4, ZW10, NR2F6, MAGEF1, EPOP, PYCR1, PSAT1, KIFC1, PAICS, SLC35B2, TYMS, PAQR4, RPS7, PAIP1, MCM3, BAG6, ACTL6A, ORC1, PABPC4, RCC2, WDR46,
RUMY4, WDR5, FOXK2, GSS, CCT6A, CTD-2318O12.1, UNG, SNRPA, URB2, PTPN11, ATP5F1B, VDAC1, KLHL17, GTSE1, YWHAG, RNF40, CENPI, TK1, RFWD3, FBXO41, CDKN2A, EIF5A, TSR1, SMPD4, DLAT,
GNPNAT1, NETO2, PRMT5, DLST, MAST2, CTU2, CLUH, PTBP1, AGAP1, XRCC6, ZNF282, TWNK, CENPO, CBX2, DVL2, UHRF1, RPL6, NUF2, DBNDD1, NUSAP1, LARP1, MSL3B, ADISSP, ESPL1, HSP90AB1

Transcription factor: TCFL5 (transcription factor like 5)
